Curated Gene Ontology annotations of one organism
Evidence codes: EXP inferred from experiment; IDA direct assay

2-hydroxyflavanone C-glucosyltransferase activity (molecular function, GO:0120514)
- UGT708G1 (UDP-glycosyltransferase 708G1): enables, EXP PMID:28370711

UDP-glucosyltransferase activity (molecular function, GO:0035251)
- UGT708G1: enables, IDA PMID:28370711

Organism: Citrus japonica
